silver-russell syndrome
Homo sapiens, Harmonizome dataset DISEASES Text-mining Gene-Disease Association Evidence Scores

OMIM mapping confirmed by DO. [LS]. (Human Disease Ontology, DOID_14681)

Set type: disease
Association: gene-disease associations from automated text-mining of biomedical literature
Measurement: association by text-mining

Genes (91):
- GRB10 (growth factor receptor bound protein 10)
- IGF2 (insulin like growth factor 2)
- FAM50B (family with sequence similarity 50 member B)
- SVOPL (SVOP like)
- WDR20 (WD repeat domain 20)
- COPG2 (coat protein complex I subunit gamma 2)
- CDKN1C (cyclin dependent kinase inhibitor 1C)
- TGM1 (transglutaminase 1)
- SGCE (sarcoglycan epsilon)
- ZFP57 (ZFP57 zinc finger protein)
- ZNF597 (zinc finger protein 597)
- CTCF (CCCTC-binding factor)
- SUGCT (succinyl-CoA:glutarate-CoA transferase)
- CCDC8 (coiled-coil domain containing 8 subunit of 3M complex)
- SNU13 (small nuclear ribonucleoprotein 13)
- NAA60 (N-alpha-acetyltransferase 60, NatF catalytic subunit)
- SUDS3 (SIN3A corepressor complex component SDS3)
- GRB14 (growth factor receptor bound protein 14)
- CPA4 (carboxypeptidase A4)
- IGFBP3 (insulin like growth factor binding protein 3)
- PLAGL1 (PLAG1 like zinc finger 1)
- GRAP2 (GRB2 related adaptor protein 2)
- GRB7 (growth factor receptor bound protein 7)
- SLC6A5 (solute carrier family 6 member 5)
- CPA2 (carboxypeptidase A2)
- COBL (cordon-bleu WH2 repeat protein)
- OBSL1 (obscurin like cytoskeletal adaptor 1)
- CPA5 (carboxypeptidase A5)
- DNMT3L (DNA methyltransferase 3 like)
- IGF1R (insulin like growth factor 1 receptor)
- PEG3 (paternally expressed 3)
- LEMD3 (LEM domain containing 3)
- IGF2-AS (IGF2 antisense RNA)
- IGFBP1 (insulin like growth factor binding protein 1)
- TNS3 (tensin 3)
- GLRB (glycine receptor beta)
- IGF1 (insulin like growth factor 1)
- CSH1 (chorionic somatomammotropin hormone 1)
- PEG10 (paternally expressed 10)
- SAR1B (secretion associated Ras related GTPase 1B)
- IGF2R (insulin like growth factor 2 receptor)
- VEZF1 (vascular endothelial zinc finger 1)
- CUL7 (cullin 7)
- GET1 (guided entry of tail-anchored proteins factor 1)
- CAPRIN2 (caprin family member 2)
- GLRA1 (glycine receptor alpha 1)
- CPA1 (carboxypeptidase A1)
- PHLDA2 (pleckstrin homology like domain family A member 2)
- CSH2 (chorionic somatomammotropin hormone 2)
- SNRPN (small nuclear ribonucleoprotein polypeptide N)
- NLRP2 (NLR family pyrin domain containing 2)
- HOXA4 (homeobox A4)
- DUSP4 (dual specificity phosphatase 4)
- DLK1 (delta like non-canonical Notch ligand 1)
- DSCAM (DS cell adhesion molecule)
- NLRP7 (NLR family pyrin domain containing 7)
- KCNQ1 (potassium voltage-gated channel subfamily Q member 1)
- CTCFL (CCCTC-binding factor like)
- GH2 (growth hormone 2)
- PLEK (pleckstrin)
- BLNK (B cell linker)
- DIRAS3 (DIRAS family GTPase 3)
- DYNC1I2 (dynein cytoplasmic 1 intermediate chain 2)
- ATP6V0A2 (ATPase H+ transporting V0 subunit a2)
- GHR (growth hormone receptor)
- GRB2 (growth factor receptor bound protein 2)
- PAX4 (paired box 4)
- PLAG1 (PLAG1 zinc finger)
- BBOX1 (gamma-butyrobetaine hydroxylase 1)
- INSR (insulin receptor)
- PTER (phosphotriesterase related)
- GNAS (GNAS complex locus)
- HMGA2 (high mobility group AT-hook 2)
- SLC7A11 (solute carrier family 7 member 11)
- DNMT1 (DNA methyltransferase 1)
- MEF2C (myocyte enhancer factor 2C)
- COL1A2 (collagen type I alpha 2 chain)
- KCNE1 (potassium voltage-gated channel subfamily E regulatory subunit 1)
- BCS1L (BCS1 ubiquinol-cytochrome c reductase complex chaperone)
- ANKRD11 (ankyrin repeat domain 11)
- GLI3 (GLI family zinc finger 3)
- DYRK1A (dual specificity tyrosine phosphorylation regulated kinase 1A)
- SRC (SRC proto-oncogene, non-receptor tyrosine kinase)
- GNRH1 (gonadotropin releasing hormone 1)
- USF1 (upstream transcription factor 1)
- INS (insulin)
- DNMT3A (DNA methyltransferase 3 alpha)
- FOXP2 (forkhead box P2)
- GH1 (growth hormone 1)
- EGFR (epidermal growth factor receptor)
- DDC (dopa decarboxylase)
